Organism: Homo sapiens
Source: Rat Genome Database disease ontology annotations
Evidence codes: IDA direct assay; ISO sequence orthology

Genes annotated directly (2):
- MMP1 (matrix metallopeptidase 1): IDA PMID:15073384
- PPP1R15A (protein phosphatase 1 regulatory subunit 15A): ISO PMID:17975099

Disease: Amaurosis Fugax
Transient complete or partial monocular blindness due to retinal ischemia. This may be caused by emboli from the CAROTID ARTERY (usually in association with CAROTID STENOSIS) and other locations that enter the central RETINAL ARTERY. (From Adams et al., Principles of Neurology, 6th ed, p245)
Identifier: DOID:9002804
Synonyms: Transient Monocular Blindness
Parent terms: is a blindness
